# CBC12 (MAP3K1)

Organism: Homo sapiens
Source: Harmonizome dataset NURSA Protein Complexes
Set type: protein complex
Association: protein-protein complex associations by identification of protein in complex recovered using IP-MS
Measurement: protein complex by immuno-precipitation followed by mass spectrometry

Genes (157):
SMARCA4, ZBTB20, MATR3, PCBP2, TRIM21, PCBP3, LRRN1, MAPK8IP3, CRBN, ECH1, PSME3IP1, SNRNP40, MBD3, YWHAZ, FASN, FNDC11, EIF4A3, ACTG1, SART1, B3GLCT, JUP, KIF2B, DSP, DDX3Y, DDX23,
GLYR1, RAD50, HSPA1L, TUBB6, MYH14, HSPB1, HNRNPH1, TXLNA, RPS3, MYH9, RUVBL1, PCMT1, TUBB3, KCTD10, PPP1CC, PPP1CB, GATAD2B, TOP2A, POLR1C, MAP3K1, RPA2, HSPA6, SLC1A1, ACTL6A, SCYL1,
HNRNPM, RBPMS, TUBB, DDX17, DCD, EWSR1, ANP32E, FBL, SFPQ, HSPA2, PSME3, IQGAP1, PRPF4, SMARCD1, RFC3, HDAC2, EIF4A2, ECI2, PRR16, NOLC1, HSPA1B, PARP1, SMARCA2, PRPF31, KLHL22,
PPIP5K1, HSP90AB1, PRPF3, HSPA8, DENND4B, U2AF1, SRSF4, CPSF6, GCN1, SS18, SEC31A, LOC391722, SP3, RFWD3, GSN, KHDRBS1, RIF1, FAM90A20, MKI67, BAG6, POLDIP3, SNRPN, DDX39A, TUBB2A, GET4,
PML, GAPDH, PURB, RACGAP1, MAD1L1, SNRNP200, YLPM1, POLR1A, CSE1L, EFTUD2, CARM1, EIF2AK1, BCL7C, POLR1B, ZGPAT, ANP32B, PRPF8, PASK, HSPA5, DDB1, HIF1AN, SMARCC2, FHL3, EPRS1, KPNB1,
NPM1, PATL1, NUMA1, NUDT21, USP39, SPMIP2, LMNA, TUBB7P, AMBRA1, ELOA, EIF4G1, KIF23, PCBP1, TXLNG, KPNA2, SSH3, HNRNPU, TCOF1, HNRNPK, TUBA3E, TUBB4B, PRPF6, HSP90AA1, ZBTB24, RPLP0,
ACTG2, TBK1, TUBA1C, SATB2, FHL2, UBA52, TBC1D4
